Set: finding Transcription factor
Species: Homo sapiens
Database: Enrichr library Enrichr Users Contributed Lists 2020
Set type: gene lists contributed by users
Resource: https://maayanlab.cloud/Enrichr

Genes (53):
- S100A9 (S100 calcium binding protein A9)
- S100B (S100 calcium binding protein B)
- SAMD3 (sterile alpha motif domain containing 3)
- SARAF (store-operated calcium entry associated regulatory factor)
- SAT1 (spermidine/spermine N1-acetyltransferase 1)
- SEC61B (SEC61 translocon subunit beta)
- SELL (selectin L)
- SERF2 (small EDRK-rich factor 2)
- SERINC5 (serine incorporator 5)
- SERPINA1 (serpin family A member 1)
- SH3BGRL (SH3 domain binding glutamate rich protein like)
- SH3BGRL3 (SH3 domain binding glutamate rich protein like 3)
- SKAP2 (src kinase associated phosphoprotein 2)
- SNHG8 (small nucleolar RNA host gene 8)
- SNX3 (sorting nexin 3)
- SOD1 (superoxide dismutase 1)
- SPON2 (spondin 2)
- SRGN (serglycin)
- ST13 (ST13 Hsp70 interacting protein)
- ST13P4 (ST13, Hsp70 interacting protein pseudogene 4)
- ST13P5 (ST13, Hsp70 interacting protein pseudogene 5)
- STMN3 (stathmin 3)
- STXBP2 (syntaxin binding protein 2)
- SUSD3 (sushi domain containing 3)
- SYNGR2 (synaptogyrin 2)
- TCF7 (transcription factor 7)
- TCOF1 (treacle ribosome biogenesis factor 1)
- TESPA1 (thymocyte expressed, positive selection associated 1)
- TGFB1 (transforming growth factor beta 1)
- THEM4 (thioesterase superfamily member 4)
- TKT (transketolase)
- TMEM123 (transmembrane protein 123)
- TNFRSF1B (TNF receptor superfamily member 1B)
- TPST2 (tyrosylprotein sulfotransferase 2)
- TPT1 (tumor protein, translationally-controlled 1)
- TPT1P8 (TPT1 pseudogene 8)
- TRA (T cell receptor alpha locus)
- TRAC (T cell receptor alpha constant)
- TRAT1 (T cell receptor associated transmembrane adaptor 1)
- TRB (T cell receptor beta locus)
- TRBC1 (T cell receptor beta constant 1)
- TRBC2 (T cell receptor beta constant 2)
- TRDC (T cell receptor delta constant)
- TRGC1 (T cell receptor gamma constant 1)
- TRGC2 (T cell receptor gamma constant 2)
- TSHZ2 (teashirt zinc finger homeobox 2)
- TYMP (thymidine phosphorylase)
- TYROBP (transmembrane immune signaling adaptor TYROBP)
- UBB (ubiquitin B)
- UTRN (utrophin)
- VASP (vasodilator stimulated phosphoprotein)
- ZEB2 (zinc finger E-box binding homeobox 2)
- ZFP36 (ZFP36 zinc finger CCCH-type)
